Organism: Homo sapiens
Source: Gene Ontology annotations
Aspect: biological process
Evidence codes: IBA biological aspect of ancestor; IEA electronic annotation; NAS non-traceable author statement

Genes annotated directly (9):
- BOP1 (BOP1 ribosomal biogenesis factor): involved in, IEA
- LAS1L (LAS1 like ribosome biogenesis factor): involved in, NAS PMID:35355014
- MDN1 (midasin AAA ATPase 1): involved in, NAS PMID:35355014
- NOL9 (nucleolar protein 9): involved in, NAS PMID:35355014; IBA
- PELP1 (proline, glutamate and leucine rich protein 1): involved in, NAS PMID:35355014
- RPL37 (ribosomal protein L37): involved in, IBA
- SENP3 (SUMO specific peptidase 3): involved in, NAS PMID:35355014
- TEX10 (testis expressed 10): involved in, NAS PMID:35355014
- WDR18 (WD repeat domain 18): involved in, NAS PMID:35355014

Complexes and other annotated entities (1):
- Rixosome RNA degradation complex: involved in, NAS PMID:35355014

GO term: cleavage in ITS2 between 5.8S rRNA and LSU-rRNA of tricistronic rRNA transcript (SSU-rRNA, 5.8S rRNA, LSU-rRNA)
Endonucleolytic cleavage within ITS2 between the 5.8S rRNA and the LSU-rRNA of an rRNA molecule originally produced as a tricistronic rRNA transcript that contained the Small SubUnit (SSU) rRNA, the 5.8S rRNA, and the Large SubUnit (LSU) rRNA, in that order, from 5' to 3' along the primary transcript.
Identifier: GO:0000448
Synonyms: cleavage in ITS2 of tricistronic rRNA transcript to separate 5.8S and LSU rRNAs (SSU-rRNA, 5.8S rRNA, LSU-rRNA)
Parent terms: is a endonucleolytic cleavage of tricistronic rRNA transcript (SSU-rRNA, 5.8S rRNA, LSU-rRNA); part of maturation of LSU-rRNA from tricistronic rRNA transcript (SSU-rRNA, 5.8S rRNA, LSU-rRNA); part of maturation of 5.8S rRNA from tricistronic rRNA transcript (SSU-rRNA, 5.8S rRNA, LSU-rRNA)
